uterine corpus endometrial carcinoma (part 4 of 4)
Homo sapiens, Rat Genome Database disease ontology annotations

A uterine corpus cancer that is derives from the inner lining of the uterus.

Identifier: DOID:0050939
Parent terms: is a endometrial carcinoma; is a uterine corpus cancer
Evidence codes: IAGP association of genotype and phenotype

Genes annotated directly: IAGP from ClinVar, continued:
POMP, POP1, POP4, POP5, POSTN, POTEA, POTEF, POTEJ, POTEM, POU1F1, POU2AF1, POU2F1, POU2F2, POU5F1, POU6F2, PPA1, PPA2, PPARA, PPARD, PPARGC1A, PPARGC1B, PPCDC, PPFIA1, PPFIA2, PPFIA3,
PPFIBP2, PPHLN1, PPIA, PPID, PPIE, PPIF, PPIH, PPIL2, PPIL3, PPIL6, PPIP5K2, PPL, PPM1A, PPM1B, PPM1D, PPM1F, PPM1G, PPM1J, PPM1N, PPME1, PPP1CC, PPP1R12A, PPP1R12B, PPP1R12C, PPP1R13B,
PPP1R13L, PPP1R14A, PPP1R14B, PPP1R1B, PPP1R21, PPP1R35, PPP1R36, PPP1R37, PPP1R3A, PPP1R42, PPP1R9A, PPP1R9B, PPP2R1A, PPP2R2A, PPP2R2C, PPP2R3B, PPP2R5A, PPP2R5B, PPP2R5C, PPP2R5D, PPP3CA, PPP3CC, PPP3R1, PPP4C, PPP4R2,
PPP4R3A, PPP4R3B, PPP4R4, PPP6C, PPP6R1, PPP6R2, PPP6R3, PPRC1, PPWD1, PRADC1, PRAF2, PRAG1, PRCC, PRCP, PRDM10, PRDM14, PRDM15, PRDM2, PRDM4, PRDM5, PRDM8, PRDX3, PRDX4, PRDX6, PRELID2,
PRELID3A, PRELP, PREX1, PRICKLE4, PRIM2, PRKAA1, PRKAA2, PRKACB, PRKAG2, PRKAR1A, PRKAR2A, PRKCE, PRKCG, PRKCH, PRKCI, PRKCQ, PRKCSH, PRKCZ, PRKD2, PRKD3, PRKDC, PRKG2, PRKX, PRLR, PRMT1,
PRMT2, PRMT2IP, PRMT3, PRMT7, PRMT8, PRND, PRODH, PRODH2, PROM1, PROM2, PROSER1, PROSER3, PRP4K, PRPF18, PRPF3, PRPF31, PRPF38B, PRPF39, PRPF40A, PRPF40B, PRPF6, PRPH2, PRPSAP2, PRR12, PRR13,
PRR14, PRR14L, PRR5L, PRR7, PRRC2A, PRRC2B, PRRC2C, PRRG2, PRRG4, PRRT1, PRSS16, PRSS36, PRSS56, PRSS8, PRTFDC1, PRTG, PRTN3, PRUNE2, PRXL2C, PSAP, PSCA, PSD, PSD2, PSD3, PSD4,
PSEN1, PSEN2, PSG1, PSG11, PSG5, PSIP1, PSKH1, PSMA1, PSMA2, PSMA3, PSMA5, PSMA7, PSMB10, PSMB2, PSMB3, PSMB7, PSMB9, PSMC1, PSMC3, PSMC3IP, PSMC4, PSMC5, PSMC6, PSMD1, PSMD10,
PSMD11, PSMD12, PSMD13, PSMD14, PSMD2, PSMD3, PSMD4, PSMD6, PSMD8, PSME2, PSME4, PSMG1, PSORS1C1, PSPC1, PSPH, PSTK, PSTPIP1, PSTPIP2, PTAR1, PTCD3, PTCH1, PTDSS1, PTDSS2, PTER, PTGDS,
PTGER1, PTGER3, PTGER4, PTGES2, PTGFRN, PTGR1, PTGR2, PTGS1, PTH2R, PTHLH, PTK2, PTK2B, PTMS, PTOV1, PTP4A2, PTPN1, PTPN11, PTPN12, PTPN13, PTPN14, PTPN18, PTPN2, PTPN23, PTPN3, PTPN4,
PTPN6, PTPN7, PTPRB, PTPRD, PTPRE, PTPRF, PTPRG, PTPRH, PTPRJ, PTPRK, PTPRM, PTPRN, PTPRN2, PTPRR, PTPRU, PTPRZ1, PTRH2, PTTG1, PUM1, PUM2, PUM3, PURG, PUS10, PUS7, PVR,
PVT1, PWP1, PWWP2B, PWWP3A, PXDN, PXDNL, PXK, PXMP2, PXYLP1, PYCR2, PYCR3, PYGB, PYGL, PYGO1, PYROXD1, PYROXD2, PYY, QARS1, QKI, QPCT, QPRT, QRICH1, QRICH2, QRSL1, QSER1,
QSOX2, QTGAL, QTMAN, QTRT1, QTRT2, R3HCC1, R3HCC1L, R3HDM1, R3HDM2, R3HDM4, RAB10, RAB11FIP1, RAB11FIP2, RAB11FIP3, RAB12, RAB13, RAB14, RAB18, RAB1A, RAB20, RAB21, RAB22A, RAB29, RAB2A, RAB2B,
RAB30, RAB37, RAB39B, RAB3B, RAB3C, RAB3GAP2, RAB3IP, RAB40B, RAB40C, RAB41, RAB4A, RAB5A, RAB5B, RAB5C, RAB6B, RAB9A, RABEP1, RABEP2, RABEPK, RABGAP1, RABGAP1L, RABL2A, RABL2B, RABL3, RABL6,
RAC1, RAC3, RACGAP1, RAD17, RAD18, RAD21L1, RAD51, RAD51AP1, RAD51C, RAD52, RAD54B, RAD54L, RAD54L2, RAD9B, RADIL, RAET1L, RAF1, RAI1, RAI14, RALBP1, RALGAPA1, RALGAPB, RALGDS, RALGPS1, RALGPS2,
RALY, RANBP10, RANBP17, RANBP2, RANBP3, RANBP3L, RANBP9, RANGAP1, RAP1A, RAP1B, RAP1GAP, RAP1GAP2, RAP1GDS1, RAP2C, RAPGEF1, RAPGEF2, RAPGEF3, RAPGEF4, RAPGEF4-AS1, RAPGEF5, RAPGEF6, RAPGEFL1, RAPH1, RARB, RARRES1,
RARS1, RASA3, RASA4B, RASAL1, RASAL2, RASAL3, RASEF, RASGRF1, RASGRF2, RASGRP1, RASGRP3, RASGRP4, RASL10B, RASSF2, RASSF3, RASSF7, RASSF8, RAVER1, RB1, RB1CC1, RBBP4, RBBP7, RBBP8, RBBP8NL, RBBP9,
RBCK1, RBFOX2, RBIS, RBKS, RBL2, RBM10, RBM19, RBM22, RBM23, RBM24, RBM25, RBM26, RBM28, RBM3, RBM33, RBM34, RBM39, RBM41, RBM45, RBM46, RBM48, RBM4B, RBM6, RBMS1, RBMS2,
RBMX, RBSN, RBX1, RC3H1, RC3H2, RCAN3, RCBTB1, RCBTB2, RCC1, RCC2, RCCD1, RCL1, RCN1, RCN3, RCOR1, RCOR3, RDH8, RDM1, RDX, RECK, RECQL, RECQL5, REEP3, REEP4, REEP6,
RELA, RELCH, RELN, REM2, RENBP, REPS1, REPS2, RER1, RERE, RERG, RESF1, RET, RETREG2, RETREG3, RETSAT, REV1, REV3L, REX1BD, REXO4, RFC1, RFC5, RFLNA, RFPL2, RFPL3, RFTN2,
RFWD3, RFX1, RFX3, RFX5, RFX8, RFXANK, RFXAP, RGL1, RGL3, RGL4, RGP1, RGPD3, RGPD4, RGS1, RGS14, RGS2, RGS22, RGS3, RGS7, RGS9, RHBDD1, RHBDD2, RHBDF1, RHBDL2, RHBDL3,
RHBG, RHEX, RHNO1, RHO, RHOA, RHOBTB2, RHOC, RHOD, RHOT1, RHOT2, RHPN1, RHPN2, RIC1, RIC3, RIC8A, RIC8B, RICTOR, RIDA, RIF1, RIGI, RILPL2, RIMBP2, RIMKLB, RIMOC1, RIMS1,
RIMS4, RIN2, RIN3, RING1, RIOK1, RIOK2, RIOK3, RIPK1, RIPK2, RIPOR1, RIPOR2, RIPOR3, RIT2, RLIG1, RLN1, RMDN1, RMDN3, RMND1, RMND5A, RMND5B, RMP64, RNASEL, RNASET2, RND1, RND3,
RNF10, RNF11, RNF111, RNF114, RNF123, RNF126, RNF130, RNF135, RNF141, RNF144A, RNF146, RNF149, RNF150, RNF167, RNF168, RNF17, RNF170, RNF175, RNF181, RNF185, RNF2, RNF20, RNF207, RNF213, RNF214,
RNF220, RNF31, RNF38, RNF4, RNF40, RNF43, RNF44, RNF5, RNF8, RNFT1, RNGTT, RNH1, RNPEP, RNPEPL1, RNPS1, RO60, ROBO2, ROBO3, ROBO4, ROCK1, ROCK2, RORB, RORC, RPAIN, RPAP1,
RPF1, RPF2, RPGR, RPGRIP1, RPGRIP1L, RPH3A, RPH3AL, RPIA, RPL11, RPL13, RPL14, RPL19, RPL22, RPL23A, RPL26L1, RPL27A, RPL30, RPL34, RPL37, RPL37A, RPL38, RPL4, RPL41, RPL6, RPL7,
RPL7L1, RPLP0, RPLP1, RPN1, RPN2, RPP30, RPP38-DT, RPP40, RPRD1A, RPRD1B, RPRD2, RPS12, RPS14, RPS16, RPS18, RPS2, RPS24, RPS27A, RPS27L, RPS3, RPS3A, RPS6KA2, RPS6KA3, RPS6KA4, RPS6KA5,
RPS6KB1, RPS6KC1, RPS6KL1, RPS9, RPSA, RPSA2, RPTOR, RPUSD1, RPUSD2, RPUSD3, RRAGB, RRAGC, RRAS, RRAS2, RRBP1, RREB1, RRM1, RRM2, RRM2B, RRP1, RRP12, RRP15, RRP1B, RRP36, RRP7A,
RRP8, RRP9, RSBN1, RSBN1L, RSL24D1, RSPH14, RSPH6A, RSPRY1, RSRC1, RSRC2, RSU1, RTCA, RTF1, RTKN, RTKN2, RTL4, RTL9, RTN4, RTTN, RUBCNL, RUFY2, RUFY3, RUMY4, RUNX1T1, RUSF1,
RUVBL1, RUVBL2, RWDD1, RWDD2A, RWDD2B, RWDD3, RXRA, RXRB, RXYLT1, RYK, RYR3, S100A11, S100A12, S100A13, S100A8, S100PBP, SAAL1, SACK1B, SACK1D, SACK1E, SACK1F, SACK1H, SACM1L, SAE1, SAFB,
SAFB2, SAG, SALL3, SAMD13, SAMD14, SAMD3, SAMD4B, SAMD9, SAMHD1, SAMM50, SAMTOR, SANBR, SAP130, SAP30BP, SAP30L, SARDH, SARNP, SARS1, SART1, SART3, SASH1, SASH3, SASS6, SATB1, SATB2,
SAXO1, SAXO2, SAXO5, SAXO6, SBF1, SBF2, SBNO1, SBNO2, SBSN, SBSPON, SCAF4, SCAF8, SCAMP3, SCAMP4, SCAMP5, SCAND3, SCAP, SCAPER, SCARB2, SCARF1, SCFD1, SCG3, SCGB1D2, SCGB2A1, SCIN,
SCLT1, SCML1, SCML4, SCN3A, SCN4B, SCN5A, SCNN1A, SCNN1B, SCO1, SCP2, SCTR, SCUBE3, SCYL1, SCYL2, SCYL3, SDAD1, SDCBP, SDCCAG8, SDE2, SDF2L1, SDF4, SDHA, SDHB, SDHC, SDK1,
SDK2, SDR39U1, SDS, SDSL, SEC11A, SEC11C, SEC13, SEC14L1, SEC14L2, SEC14L5, SEC16A, SEC22A, SEC23A, SEC23B, SEC23IP, SEC24A, SEC24B, SEC24C, SEC31A, SEC31B, SEC61B, SEC62, SEC63, SECISBP2, SECISBP2L,
SECTM1, SEH1L, SEL1L, SEL1L3, SELENBP1, SELENOF, SELENOM, SELENOO, SELENOS, SELENOV, SELENOW, SELL, SEMA3A, SEMA3B, SEMA3D, SEMA3E, SEMA3G, SEMA4B, SEMA4C, SEMA4D, SEMA4F, SEMA5A, SEMA6A, SEMA6C, SEMA6D,
SEMA7A, SENP1, SENP2, SENP6, SENP7, SEPHS1, SEPSECS, SEPTIN11, SEPTIN12, SEPTIN2, SEPTIN6, SEPTIN7, SEPTIN9, SERHL2, SERINC1, SERINC3, SERPINB6, SERPINB7, SERPINC1, SERPINI2, SERTAD4, SERTM1, SESN3, SESTD1, SETBP1,
SETD1A, SETD3, SETD4, SETD5, SETD6, SETD7, SETDB1, SETX, SEZ6L, SF1, SF3A1, SF3A2, SF3A3, SF3B1, SF3B3, SFI1, SFMBT1, SFPQ, SFRP1, SFSWAP, SFT2D1, SFT2D2, SFTPD, SFXN4, SFXN5,
SGCB, SGCD, SGCG, SGCZ, SGF29, SGIP1, SGK1, SGK2, SGO1, SGO2, SGPL1, SGPP2, SGSM1, SGSM2, SGSM3, SGTA, SH2B2, SH2D3A, SH2D3C, SH2D4A, SH2D6, SH3BGRL2, SH3BP4, SH3BP5, SH3D19,
SH3GL1, SH3GLB1, SH3GLB2, SH3KBP1, SH3PXD2A, SH3PXD2B, SH3RF1, SH3RF2, SH3TC1, SH3YL1, SHANK1, SHANK2, SHB, SHC1, SHC2, SHCBP1, SHE, SHISA5, SHKBP1, SHLD2, SHMT1, SHMT2, SHPRH, SHQ1, SHROOM4,
SHTN1, SI, SIAE, SIDT1, SIDT2, SIGIRR, SIGLEC1, SIGLEC14, SIGLECL1, SIK3, SIKE1, SIM2, SIN3B, SIPA1, SIPA1L1, SIPA1L2, SIPA1L3, SIRAL1, SIRAL2, SIRPA, SIRPB1, SIRT1, SIRT2, SIRT3, SIRT4,
SIRT5, SIRT6, SIRT7, SIX4, SKA1, SKA3, SKAP1, SKAP2, SKIC3, SKIC8, SKOR2, SKP1, SKP2, SLAIN1, SLAIN2, SLAMF6, SLAMF8, SLBP, SLC10A7, SLC11A1, SLC12A1, SLC12A3, SLC12A4, SLC12A6, SLC12A7,
SLC12A8, SLC12A9, SLC13A2, SLC13A4, SLC15A1, SLC15A2, SLC15A3, SLC15A4, SLC16A10, SLC16A12, SLC16A13, SLC16A3, SLC16A7, SLC17A6, SLC17A7, SLC17A8, SLC17A9, SLC18B1, SLC19A1, SLC19A3, SLC1A1, SLC1A2, SLC1A7, SLC20A1, SLC20A2,
SLC22A1, SLC22A15, SLC22A16, SLC22A2, SLC22A23, SLC22A3, SLC22A31, SLC22A5, SLC23A2, SLC23A3, SLC24A1, SLC24A3, SLC24A4, SLC25A1, SLC25A10, SLC25A12, SLC25A13, SLC25A14, SLC25A17, SLC25A21, SLC25A23, SLC25A24, SLC25A25, SLC25A26, SLC25A27,
SLC25A28, SLC25A3, SLC25A30, SLC25A32, SLC25A33, SLC25A34, SLC25A37, SLC25A38, SLC25A39, SLC25A40, SLC25A42, SLC25A5, SLC25A51, SLC26A5, SLC26A6, SLC26A9, SLC27A2, SLC27A3, SLC27A4, SLC27A6, SLC28A1, SLC29A1, SLC29A2, SLC29A3, SLC29A4,
SLC2A1, SLC2A10, SLC2A3, SLC2A4RG, SLC2A5, SLC30A5, SLC30A6, SLC30A9, SLC33A1, SLC34A2, SLC35A2, SLC35A3, SLC35A5, SLC35B1, SLC35B3, SLC35E3, SLC35F1, SLC35F5, SLC35H1, SLC36A1, SLC36A2, SLC36A3, SLC36A4, SLC37A1, SLC37A2,
SLC37A3, SLC38A1, SLC38A10, SLC38A11, SLC38A12, SLC38A2, SLC38A3, SLC38A5, SLC38A7, SLC39A10, SLC39A11, SLC39A12, SLC39A13, SLC39A14, SLC39A8, SLC39A9, SLC3A2, SLC41A1, SLC41A3, SLC43A1, SLC43A2, SLC43A3, SLC44A1, SLC44A2, SLC44A3,
SLC44A5, SLC45A2, SLC45A3, SLC45A4, SLC48A1, SLC49A3, SLC49A4, SLC4A10, SLC4A2, SLC4A3, SLC4A4, SLC4A7, SLC4A8, SLC50A1, SLC51A, SLC5A10, SLC5A11, SLC5A2, SLC5A6, SLC5A7, SLC5A9, SLC66A1, SLC66A2, SLC6A14, SLC6A2,
SLC6A6, SLC71A2, SLC75A1, SLC7A2, SLC7A5, SLC7A6, SLC9A1, SLC9A2, SLC9A3, SLC9A4, SLC9A6, SLC9A7, SLC9A8, SLC9B1, SLC9B2, SLC9C2, SLC9D1, SLCO1B1, SLCO1C1, SLCO2A1, SLCO2B1, SLCO3A1, SLCO4A1, SLCO4C1, SLCO5A1,
SLF1, SLF2, SLFN11, SLFN13, SLFN14, SLIRP-OT1, SLIT1, SLIT2, SLIT3, SLITRK4, SLK, SLMAP, SLPI, SLTM, SLX4, SLX4IP, SMAD2, SMAD3, SMAD4, SMAP2, SMARCA4, SMARCA5, SMARCAD1, SMARCC1, SMARCC2,
SMARCD2, SMC1B, SMC2, SMC3, SMC5, SMC6, SMCO2, SMCO4, SMCR8, SMG1, SMG5, SMG6, SMG7, SMG9, SMIM15, SMIM24, SMIM29, SMIM7, SMIM8, SMOC1, SMOC2, SMPD2, SMPD3, SMPDL3B, SMPX,
SMTN, SMTNL2, SMU1, SMUG1, SMURF1, SMURF2, SMYD2, SMYD3, SMYD4, SNAI1, SNAP23, SNAP25, SNAP25-AS1, SNAP91, SNAPC1, SNAPC4, SNCG, SND1, SNF8, SNHG1, SNHG10, SNHG12, SNHG17, SNHG5, SNIP1,
SNN, SNPH, SNRK, SNRNP200, SNRNP27, SNRNP40, SNRNP70, SNRPA1, SNRPC, SNRPE, SNRPG, SNTB2, SNUPN, SNW1, SNX1, SNX11, SNX12, SNX13, SNX14, SNX17, SNX19, SNX2, SNX20, SNX21, SNX24,
SNX25, SNX29, SNX3, SNX32, SNX33, SNX4, SNX5, SNX6, SNX9, SOAT1, SOBP, SOCS7, SOD2, SOHLH1, SON, SORBS1, SORBS2, SORBS3, SORCS1, SORCS2, SORCS3, SORL1, SOS1, SOS2, SOX13,
SOX30, SOX6, SOX9, SP100, SP140, SP140L, SP3, SPACA9, SPAG16, SPAG17, SPAG5, SPAG6, SPAG9, SPANXN2, SPARCL1, SPART, SPAST, SPATA13, SPATA18, SPATA20, SPATA21, SPATA22, SPATA2L, SPATA33, SPATA6,
SPATA6L, SPATA9, SPATS2, SPATS2L, SPC24, SPC25, SPCS3, SPDEF, SPDL1, SPDYE3, SPECC1, SPEF2, SPG21, SPHKAP, SPI1, SPIB, SPIDR, SPIN1, SPINDOC, SPINK5, SPINT2, SPIRE1, SPIRE2, SPMIP3, SPMIP7,
SPNS1, SPNS3, SPOCK1, SPOCK2, SPON1, SPOP, SPP1, SPPL2A, SPPL2B, SPPL3, SPRED1, SPRY3, SPTBN1, SPTBN5, SPTLC1, SQLE, SQOR, SQSTM1, SRBD1, SRC, SRCAP, SRCIN1, SRD5A1, SRD5A3-AS1, SREBF1,
SREBF2, SREK1IP1, SRFBP1, SRGAP1, SRGN, SRP14, SRP19, SRP72, SRP9, SRPRA, SRPRB, SRPX, SRPX2, SRRD, SRRM2, SRRM3, SRRM4, SRRT, SRSF11, SRSF3, SRSF6, SRSF7, SRSF9, SS18, SSB,
SSBP1, SSBP2, SSBP3, SSH1, SSR1, SSR2, SSRP1, SSTR1, SSUH2, SSX5, ST13, ST14, ST3GAL1, ST3GAL2, ST3GAL3, ST6GAL1, ST6GAL2, ST6GALNAC1, ST6GALNAC2, ST7, ST7L, ST8SIA1, ST8SIA2, ST8SIA5, ST8SIA6,
STAB1, STAB2, STAG1, STAG2, STAM, STAM2, STAMBPL1, STAP2, STARD13, STARD3, STARD9, STAT2, STAT4, STAT5A, STAU2, STIL, STIM1, STIM2, STIP1, STK10, STK11, STK11IP, STK16, STK17A, STK24,
STK26, STK3, STK32A, STK32B, STK33, STK36, STK38L, STK39, STK4, STK40, STKLD1, STMN1, STMN2, STMN3, STN1, STOML1, STOML3, STRA8, STRADB, STRAP, STRBP, STRIP1, STRN, STRN4, STS,
STT3A, STT3B, STUM, STX11, STX17, STX18, STX1A, STX2, STX3, STX4, STX6, STX8, STXBP2, STXBP3, STXBP4, STXBP5, STXBP5L, SUCLA2, SUCLG1, SUCO, SUDS3, SUFU, SUGP2, SUGT1, SULF1,
SULT1A1, SULT1C4, SULT2A1, SUMF2, SUMO1, SUMO3, SUN1, SUPT16H, SUPT20H, SUPT3H, SUPT5H, SUPT6H, SUPV3L1, SURF4, SURF6, SUSD2, SUSD4, SUSD6, SUV39H2, SUZ12, SV2A, SVEP1, SVIL, SVOPL, SWT1,
SYAP1, SYBU, SYCP1, SYCP2, SYCP2L, SYCP3, SYF2, SYMPK, SYNCRIP, SYNE2, SYNGAP1, SYNGR1, SYNGR2, SYNGR3, SYNJ2, SYNPO, SYNPO2, SYNRG, SYP, SYPL1, SYT1, SYT10, SYT13, SYT2, SYT5,
SYT6, SYTL1, SYTL2, SYTL3, SYTL5, SYVN1, SZT2, TAC4, TACC2, TACC3, TACR2, TACR3, TADA1, TADA2A, TADA2B, TAF1, TAF13, TAF1A, TAF1B, TAF1C, TAF1D, TAF2, TAF4, TAF4B, TAF5,
TAF6, TAF8, TAF9B, TAFA2, TAGAP, TAMM41, TANC1, TANC2, TANGO2, TANGO6, TANK, TAOK2, TAP2, TAPBPL, TARBP1, TARBP2, TARDBP, TARS1, TARS2, TARS3, TAS1R1, TASOR, TASOR2, TASP1, TATDN1,
TATDN2, TATDN3, TBC1D1, TBC1D10A, TBC1D10C, TBC1D12, TBC1D13, TBC1D14, TBC1D15, TBC1D16, TBC1D19, TBC1D2, TBC1D22A, TBC1D22B, TBC1D23, TBC1D24, TBC1D30, TBC1D31, TBC1D4, TBC1D5, TBC1D8B, TBC1D9B, TBCB, TBCCD1, TBCD,
TBCE, TBCK, TBKBP1, TBL1X, TBL1XR1, TBL3, TBP, TBPL1, TBR1, TBX15, TBX19, TBX2, TBXA2R, TC2N, TCAF1, TCAF2, TCEA2, TCEA3, TCEAL3, TCEAL8, TCERG1, TCERG1L, TCF12, TCF24, TCF25,
TCF3, TCF7, TCF7L1, TCF7L2, TCFL5, TCHP, TCL1B, TCN2, TCP11L1, TCP11L2, TCTN2, TCTN3, TDG, TDP1, TDP2, TDRD1, TDRD3, TDRD6, TDRD7, TDRD9, TDRKH, TEAD1, TEAD2, TEAD4, TEC,
TECPR1, TECPR2, TEDC1, TEDC2, TEKT1, TEKT5, TELO2, TENM1, TENM2, TENM3, TENM4, TENT2, TENT4A, TENT4B, TENT5C, TEP1, TERB1, TERB2, TERF1, TERF2, TERF2IP, TERT, TESK2, TESMIN, TET1,
TET3, TEX10, TEX12, TEX14, TEX2, TEX30, TEX9, TF, TFAP2C, TFAP2E, TFAP4, TFB2M, TFCP2, TFCP2L1, TFDP1, TFDP2, TFE3, TFIP11, TFPT, TFRC, TG, TGDS, TGFB1I1, TGFBR1, TGFBR3,
TGFBR3L, TGFBRAP1, TGIF1, TGM3, TGM4, TGOLN2, THAP2, THAP3, THAP4, THAP5, THAP7, THAP8, THBS1, THEM4, THEMIS, THNSL2, THOC1, THOC3, THOC5, THOP1, THPO, THRA, THRAP3, THRB, THSD1,
THSD4, THSD7A, THSD7B, THUMPD2, THUMPD3, TIAL1, TIAM1, TIAM2, TICRR, TIGAR, TIGD4, TIGD7, TIMCC, TIMELESS, TIMM10, TIMM23, TIMM29, TIMM44, TIMM50, TIMP2, TINAGL1, TINF2, TIPARP, TIPIN, TIPRL,
TIRAP, TJP1, TJP3, TK1, TK2, TKFC, TKT, TKTL1, TLCD3A, TLE1, TLE2, TLE4, TLE5, TLE6, TLK1, TLK2, TLL1, TLL2, TLN1, TLN2, TLR10, TLR2, TLR4, TM2D1, TM6SF2,
TM7SF2, TM7SF3, TM9SF2, TM9SF3, TMA16, TMBIM4, TMBIM6, TMC2, TMC4, TMC5, TMC6, TMC7, TMC8, TMCO2, TMCO5A, TMED10, TMED2, TMED4, TMED6, TMED9, TMEM106C, TMEM108, TMEM109, TMEM11, TMEM116,
TMEM117, TMEM120A, TMEM120B, TMEM125, TMEM126B, TMEM127, TMEM129, TMEM130, TMEM131, TMEM132A, TMEM134, TMEM135, TMEM138, TMEM143, TMEM144, TMEM147, TMEM150C, TMEM154, TMEM161A, TMEM161B, TMEM163, TMEM167A, TMEM167B, TMEM168, TMEM169,
TMEM17, TMEM170B, TMEM175, TMEM176A, TMEM176B, TMEM181, TMEM183A, TMEM184B, TMEM184C, TMEM191B, TMEM192, TMEM198, TMEM200A, TMEM209, TMEM216, TMEM218, TMEM219, TMEM222, TMEM230, TMEM232, TMEM235, TMEM242, TMEM243, TMEM254, TMEM255B,
TMEM260, TMEM268, TMEM269, TMEM273, TMEM33, TMEM38A, TMEM38B, TMEM39A, TMEM41A, TMEM41B, TMEM44, TMEM45A, TMEM45B, TMEM47, TMEM50B, TMEM59, TMEM62, TMEM63A, TMEM63B, TMEM63C, TMEM64, TMEM65, TMEM72-AS1, TMEM86A, TMEM87A,
TMEM87B, TMEM8B, TMEM9, TMEM94, TMEM98, TMEM9B, TMF1, TMOD2, TMOD3, TMPRSS15, TMPRSS2, TMPRSS3, TMPRSS4, TMPRSS6, TMPRSS7, TMPRSS9, TMSB4X, TMTC1, TMTC3, TMTC4, TMX1, TMX3, TMX4, TNC, TNFAIP1,
TNFAIP2, TNFRSF10A, TNFRSF10B, TNFRSF21, TNFRSF25, TNFSF10, TNFSF11, TNFSF13B, TNFSF8, TNIP1, TNIP2, TNIP3, TNK1, TNK2, TNKS, TNKS2, TNNI1, TNNT1, TNNT2, TNPO1, TNPO2, TNPO3, TNRC18, TNRC6A, TNRC6B,
TNRC6C, TNS1, TNS3, TNS4, TNXB, TOGARAM1, TOLLIP, TOM1, TOM1L1, TOM1L2, TOMM22, TOMM34, TOMM40, TOMM7, TOP1MT, TOP2A, TOP2B, TOP3A, TOP3B, TOP6BL, TOPBP1, TOR1B, TOX, TP53BP1, TP53I11,
TP53I13, TP63, TP73, TPCN1, TPCN2, TPD52L2, TPGS2, TPK1, TPM1, TPM3, TPM4, TPMT, TPP2, TPRG1L, TPSG1, TPT1-AS1, TPTE, TPX2, TRA2A, TRA2B, TRABD2A, TRAF3, TRAF3IP2-AS1, TRAF5, TRAF7,
TRAK1, TRAK2, TRAM1, TRAM2, TRAP1, TRAPPC10, TRAPPC11, TRAPPC12, TRAPPC13, TRAPPC14, TRAPPC2L, TRAPPC3, TRAPPC6A, TRAPPC6B, TRAPPC8, TRAPPC9, TRAT1, TRDMT1, TRIB1, TRIB3, TRIM10, TRIM15, TRIM16, TRIM17, TRIM2,
TRIM21, TRIM22, TRIM23, TRIM24, TRIM25, TRIM26, TRIM3, TRIM33, TRIM35, TRIM36, TRIM37, TRIM4, TRIM40, TRIM45, TRIM5, TRIM50, TRIM55, TRIM66, TRIM69, TRIML1, TRIO, TRIOBP, TRIP10, TRIP12, TRIP13,
TRIP4, TRIP6, TRIT1, TRMO, TRMT1L, TRMT2A, TRMT2B, TRMT44, TRMT5, TRMT61A, TRMT9B, TRNAU1AP, TRNP1, TRPA1, TRPC1, TRPC4, TRPC4AP, TRPC7, TRPM2, TRPM3, TRPM5, TRPM6, TRPM7, TRPS1, TRPT1,
TRPV1, TRPV3, TRPV5, TRRAP, TRUB1, TRUB2, TSACC, TSC1, TSC22D2, TSEN15, TSEN2, TSEN54, TSG101, TSGA10, TSHZ3, TSKS, TSLIG3B, TSNARE1, TSNAXIP1, TSPAN10, TSPAN14, TSPAN17, TSPAN18, TSPAN2, TSPAN3,
TSPAN32, TSPAN5, TSPAN7, TSPAN8, TSPO, TSPOAP1, TSR1, TSR3, TSTD1, TTBK1, TTBK2, TTC1, TTC12, TTC13, TTC14, TTC17, TTC19, TTC21A, TTC21B, TTC22, TTC27, TTC28, TTC3, TTC31, TTC34,
TTC38, TTC39A, TTC39B, TTC39C, TTC7A, TTC7B, TTC8, TTF2, TTI1, TTLL10, TTLL2, TTLL4, TTLL5, TTYH1, TTYH3, TUBA1B, TUBA1C, TUBA3C, TUBB1, TUBB4B, TUBD1, TUBE1, TUBG1, TUBGCP2, TUBGCP3,
TUBGCP5, TUFT1, TULP2, TULP3, TULP4, TUT1, TUT4, TUT7, TVP23B, TWF2, TWSG1, TXK, TXLNA, TXLNB, TXLNG, TXN, TXNDC12, TXNDC16, TXNDC17, TXNDC9, TXNL1, TXNRD1, TXNRD3, TYRO3, TYROBP,
TYW1, TYW1B, TYW3, TYW5, TZMP1, U2AF1, U2AF1L4, UACA, UBA3, UBA52, UBA6, UBA7, UBAC1, UBAP2, UBAP2L, UBASH3A, UBASH3B, UBE2B, UBE2C, UBE2D1, UBE2D3, UBE2E3, UBE2G2, UBE2I, UBE2J1,
UBE2K, UBE2L3, UBE2M, UBE2O, UBE2Q2, UBE2W, UBE3B, UBE3C, UBE4B, UBFD1, UBL5, UBL7, UBLCP1, UBN1, UBN2, UBR1, UBR2, UBR3, UBR4, UBR5, UBTD2, UBXN11, UBXN2B, UBXN4, UCHL3,
UCHL5, UCK2, UCKL1, UFL1, UGDH, UGGT1, UGGT2, UGP2, UGT2B15, UGT2B28, UGT2B4, UGT8, UHMK1, UHRF1, UHRF2, UIMC1, ULBP1, ULBP2, ULBP3, ULK2, ULK3, ULK4, UMOD, UMODL1, UMPS,
UNC119, UNC13A, UNC13B, UNC13C, UNC5C, UNC80, UNKL, UPF1, UPF3A, UPF3B, UPK1B, UPP2, UQCRB, UQCRC1, UQCRFS1, URB1, URI1, URM1, UROC1, UROS, USE1, USF1, USF3, USH1C, USHBP1,
USO1, USP1, USP10, USP13, USP15, USP16, USP19, USP2, USP20, USP22, USP24, USP25, USP28, USP30, USP31, USP33, USP34, USP35, USP36, USP37, USP38, USP39, USP4, USP40, USP42,
USP43, USP45, USP47, USP48, USP5, USP53, USP54, USP6, USP6NL, USP7, USP8, USP9X, UTP11, UTP20, UTP25, UTP6, UTRN, UVRAG, UXS1, UXT, VAC14, VAMP4, VAMP7, VAPA, VAPB,
VARS1, VASH2, VAV2, VAV3, VCAN, VDAC2, VDR, VEGFA, VEGFB, VEGFC, VEZF1, VEZT, VGLL4, VIL1, VILL, VIRMA, VLDLR, VMA12, VMA22, VMP1, VPS11, VPS13D, VPS18, VPS26A, VPS26B,
VPS26C, VPS28, VPS33A, VPS33B, VPS35, VPS35L, VPS36, VPS37A, VPS39, VPS41, VPS4A, VPS4B, VPS50, VPS51, VPS52, VPS53, VPS54, VPS8, VPS9D1, VRK2, VRK3, VSIG2, VSNL1, VSTM2B, VSTM4,
VTA1, VTCN1, VWA3A, VWA3B, VWA5A, VWA5B1, VWA7, VWA8, VWCE, VWDE, VWF, WAC, WAPL, WARS1, WASF1, WASF2, WASF3, WASHC3, WASHC4, WASHC5, WASL, WBP11, WBP1L, WBP2, WBP2NL,
WBP4, WDFY1, WDFY4, WDHD1, WDPCP, WDR1, WDR12, WDR13, WDR17, WDR18, WDR19, WDR24, WDR27, WDR3, WDR33, WDR35, WDR37, WDR38, WDR41, WDR46, WDR48, WDR49, WDR5, WDR54, WDR59,
WDR7, WDR70, WDR72, WDR74, WDR75, WDR76, WDR82, WDR83, WDR89, WDR90, WDR91, WDR93, WDR97, WDSUB1, WDTC1, WEE1, WFDC1, WFDC3, WFIKKN1, WHAMM, WIPF1, WIPI2, WNK1, WNK4, WNT2B,
WNT4, WNT9A, WRAP73, WRN, WRNIP1, WSCD1, WT1, WWC1, WWC2, WWC3, WWP2, WWTR1, XAB2, XAF1, XDH, XG, XIRP2, XIST, XKR5, XPNPEP2, XPO1, XPO4, XPO5, XPO6, XPO7,
XPOT, XRCC1, XRCC4, XRCC5, XRCC6, XRN2, XRRA1, XXYLT1, XYLB, XYLT1, XYLT2, YAF2, YAP1, YARS2, YBX3, YDJC, YEATS2, YEATS4, YIF1A, YIPF3, YIPF5, YJU2, YKT6, YLPM1, YME1L1,
YPEL2, YRDC, YTHDC1, YTHDC2, YTHDF2, YTHDF3, YWHAB, YWHAE, YWHAZ, YY1, ZAN, ZBBX, ZBP1, ZBTB10, ZBTB14, ZBTB16, ZBTB17, ZBTB24, ZBTB25, ZBTB34, ZBTB35, ZBTB38, ZBTB40, ZBTB41, ZBTB42,
ZBTB46, ZBTB47, ZBTB48, ZBTB49, ZBTB6, ZBTB7B, ZBTB7C, ZC2HC1B, ZC3H10, ZC3H12B, ZC3H13, ZC3H14, ZC3H15, ZC3H18, ZC3H3, ZC3H6, ZC3H7A, ZC3H7B, ZCCHC14, ZCCHC17, ZCCHC2, ZCCHC24, ZCCHC4, ZCCHC7, ZCRB1,
ZCWPW2, ZDHHC11, ZDHHC13, ZDHHC14, ZDHHC15, ZDHHC17, ZDHHC20, ZDHHC21, ZDHHC23, ZDHHC3, ZDHHC4, ZDHHC5, ZDHHC6, ZDHHC7, ZDHHC8, ZEB1, ZEB2-AS1, ZER1, ZFAND2A, ZFAND2B, ZFAND3, ZFAND5, ZFAT, ZFC3H1, ZFHX3,
ZFP1, ZFP2, ZFP3, ZFP36, ZFP37, ZFP42, ZFP64, ZFP69, ZFP69B, ZFPL1, ZFPM1, ZFR, ZFX, ZFYVE16, ZFYVE19, ZFYVE21, ZFYVE28, ZGRF1, ZHX2, ZHX3, ZIC1, ZIC4, ZKSCAN8, ZMAT2, ZMAT3,
ZMAT4, ZMIZ1, ZMIZ2, ZMPSTE24, ZMYM1, ZMYM2, ZMYM4, ZMYM6, ZMYND11, ZMYND8, ZNF106, ZNF12, ZNF124, ZNF14, ZNF141, ZNF142, ZNF143, ZNF148, ZNF155, ZNF165, ZNF18, ZNF180, ZNF185, ZNF2, ZNF200,
ZNF202, ZNF205, ZNF212, ZNF213, ZNF214, ZNF215, ZNF219, ZNF22, ZNF222, ZNF224, ZNF226, ZNF229, ZNF230, ZNF234, ZNF236, ZNF239, ZNF248, ZNF251, ZNF253, ZNF267, ZNF268, ZNF275, ZNF280D, ZNF281, ZNF284,
ZNF285, ZNF292, ZNF296, ZNF30, ZNF300, ZNF302, ZNF304, ZNF318, ZNF319, ZNF322, ZNF324, ZNF326, ZNF329, ZNF335, ZNF337, ZNF33A, ZNF345, ZNF346, ZNF354B, ZNF354C, ZNF362, ZNF365, ZNF366, ZNF37A, ZNF384,
ZNF385B, ZNF385C, ZNF385D, ZNF395, ZNF396, ZNF397, ZNF410, ZNF415, ZNF419, ZNF420, ZNF423, ZNF428, ZNF43, ZNF438, ZNF439, ZNF44, ZNF442, ZNF449, ZNF454, ZNF462, ZNF467, ZNF468, ZNF475, ZNF479, ZNF484,
ZNF485, ZNF490, ZNF506, ZNF512, ZNF512B, ZNF529, ZNF532, ZNF541, ZNF543, ZNF544, ZNF546, ZNF551, ZNF554, ZNF558, ZNF561, ZNF566, ZNF57, ZNF570, ZNF572, ZNF573, ZNF576, ZNF577, ZNF578, ZNF585B, ZNF587B,
ZNF596, ZNF598, ZNF610, ZNF614, ZNF615, ZNF618, ZNF619, ZNF621, ZNF622, ZNF626, ZNF638, ZNF641, ZNF644, ZNF646, ZNF652, ZNF653, ZNF665, ZNF669, ZNF674, ZNF678, ZNF687, ZNF69, ZNF692, ZNF697, ZNF699,
ZNF704, ZNF706, ZNF714, ZNF718, ZNF726, ZNF729, ZNF730, ZNF737, ZNF738, ZNF764, ZNF774, ZNF776, ZNF778, ZNF780A, ZNF784, ZNF786, ZNF805, ZNF808, ZNF827, ZNF831, ZNF839, ZNF841, ZNF843, ZNF844, ZNF845,
ZNF846, ZNF850, ZNF862, ZNF880, ZNF92, ZNF99, ZNFX1, ZNG1A, ZNG1B, ZNG1C, ZNG1F, ZNHIT3, ZNRD2, ZNRF2, ZPR1, ZRANB1, ZRANB2, ZRANB3, ZSCAN21, ZSCAN25, ZSCAN26, ZSCAN30, ZSCAN5A, ZSCAN5B, ZSCAN9,
ZSWIM1, ZSWIM4, ZSWIM6, ZSWIM8, ZUP1, ZWILCH, ZWINT, ZXDC, ZYG11A, ZYG11B, ZYX, ZZEF1, ZZZ3
